GO term: tetrahydrobiopterin binding
Species: Dictyostelium discoideum
Database: Gene Ontology annotations
Description: Binding to a tetrahydrobiopterin, 5,6,7,8-tetrahydrobiopterin or a derivative thereof; tetrahydrobiopterins are enzyme cofactors that carry electrons in redox reactions.
Identifier: GO:0034617
Synonyms: BH4 binding; H4biopterin binding; sapropterin binding
Parent terms: is a binding
Aspect: molecular function
Evidence codes: IDA direct assay

Genes annotated directly (1):
- pah (phenylalanine 4-monooxygenase): enables, IDA PMID:18835579
